Gene list: Thinness
Species: Homo sapiens
Database: Enrichr library PhenGenI Association 2021
Set type: genes mapped to variants associated with a trait
Resource: https://www.ncbi.nlm.nih.gov/gap/phegeni

Genes (35):
- IQCE (IQ motif containing E)
- FGFR4 (fibroblast growth factor receptor 4)
- NEBL (nebulette)
- SLC2A9 (solute carrier family 2 member 9)
- NSD1 (nuclear receptor binding SET domain protein 1)
- CITED2 (Cbp/p300 interacting transactivator with ED-rich tail 2)
- LARGE1 (LARGE xylosyl- and glucuronyltransferase 1)
- ATP5PBP6 (ATP synthase peripheral stalk-membrane subunit b pseudogene 6)
- LOC101927394 (uncharacterized LOC101927394)
- PPP2R2B (protein phosphatase 2 regulatory subunit Bbeta)
- LOC339529
- SLC17A4 (solute carrier family 17 member 4)
- EEF1A1P21 (eukaryotic translation elongation factor 1 alpha 1 pseudogene 21)
- EPHA4 (EPH receptor A4)
- SLC22A12 (solute carrier family 22 member 12)
- LOC102724973
- MIMT1 (MER1 repeat containing imprinted transcript 1)
- BAK1P2 (BCL2 antagonist/killer 1 pseudogene 2)
- SYCP2L (synaptonemal complex protein 2 like)
- MESTP3 (mesoderm specific transcript pseudogene 3)
- DYNLL1P3 (dynein light chain LC8-type 1 pseudogene 3)
- NRXN3 (neurexin 3)
- ABCG2 (ATP binding cassette subfamily G member 2 (JR blood group))
- A1CF (APOBEC1 complementation factor)
- RPL7AP69 (ribosomal protein L7a pseudogene 69)
- SLC17A1 (solute carrier family 17 member 1)
- APLF (aprataxin and PNKP like factor)
- TAP2 (transporter 2, ATP binding cassette subfamily B member)
- MIR8052 (microRNA 8052)
- SPATS2L (spermatogenesis associated serine rich 2 like)
- CACNA2D4 (calcium voltage-gated channel auxiliary subunit alpha2delta 4)
- MYO18B (myosin XVIIIB)
- SLC28A1 (solute carrier family 28 member 1)
- PAX7 (paired box 7)
- SLC22A11 (solute carrier family 22 member 11)
